INO2 (Ino2p)
Saccharomyces cerevisiae, TFLink, small- and large-scale evidence

Targets (1325):
PHM7, ECM33, CUP9, CBP2, FAA1, SPT14, ERG7, SYM1, SLX8, PIL1, DSE4, EAF3, VPS74, ERG25, MOG1, MET30, HXT10, SIT1, PEX30, AUS1, HTB1, PIS1, SPO24, PHR1, BAG7,
ATG33, FMP48, PLB2, ECM3, GLY1, AAD15, DRE2, CRH1, EDC2, BPH1, SAM2, SGA1, ACT1, THI74, ERG27, SPE3, POR1, NRG2, LTP1, RSM7, ATO2, HTB2, WAR1, KAR4, URA7,
CLB6, MVD1, INO80, CHO2, AGX1, RPS23A, DLD1, SAH1, RPS21B, SCW11, HHF1, TAH1, TNA1, OXA1, CQD2, SPP382, PMT3, RPL6B, ZEO1, ILM1, FHN1, PHO11, SPS4, RHO3, IZH1,
SAT4, XDJ1, ARC35, AIM20, VBA2, NUP42, GDH1, COR1, RPS27B, STO1, THI7, SNX41, BCH1, TPO2, RAD50, PHO81, SIS1, DOT6, HO, FSH1, APL1, NNT1, BEM2, ASP3-2, HEM1,
IRC8, ZWF1, SPO20, CLP1, HXT17, COX11, IMD2, PTI1, RGI2, SPO71, ADH4, SPT6, MNT2, RPL7B, DIP5, GLK1, RIA1, DSS1, ACS2, SUE1, HSP78, YAT2, DDP1, AGA2, HST2,
DDR2, RPL35B, TRM11, ERG5, SLS1, ACS1, TEF4, CYB2, YRF1-3, CWC25, TIP20, RPL19A, PSO2, PEX6, ARG80, ESS1, BOI1, NDE1, HNM1, GDE1, MET4, SSC1, BUD2, GPP1, CYT1,
PCL1, TRS23, DNF1, PYC2, LSM2, SNQ2, MSN2, YRM1, FRK1, RPS9A, CTF19, FRE2, TY1B-NL2, GLG1, NAR1, HFM1, RPA14, HXT13, SFH5, RSM18, SAM50, DSF1, CDC36, SWH1, YRF1-1,
RPI1, TIM23, RPL22B, COS111, TAF8, KTI11, SPO23, RPS18A, PRY1, RIM21, ENO1, HSC82, CKI1, SRS2, UGA3, SAP30, PSD2, IML2, EKI1, YAP5, COQ11, MDY2, WHI2, HMG1, COG7,
UTP6, PSP1, TMA17, HFD1, ATP5, PHO5, ERG20, PHD1, PMP3, ERG9, JIP5, CIT3, URB1, FAA3, UGA4, MBF1, TSL1, BAP3, SWI1, MDM35, YAT1, SUR7, NRP1, IMH1, YRR1,
VPS16, SLN1, NCP1, FAA4, PRP8, LSM1, GIP3, COX20, ISY1, TDP1, WSC4, SRL1, PLM2, SSO1, RSF2, TOS4, PDC1, SCM4, UBX4, DIT2, HRK1, ADH2, TRM13, RNR2, THI2,
YPS5, NPL4, RSM26, STE20, MRS3, NKP2, ARO9, FAS2, ENO2, COT1, PLB1, FCY2, JEM1, CHO1, GUP1, RPS11A, TDA4, RQC2, SMF1, ELO2, AYR1, RAD7, SPO11, PDH1, CHS1,
TRP4, RPL27A, SSK22, MIT1, RPS14A, ZRT1, SNL1, WSC2, SKG6, YAK1, CST26, CUE4, GCN2, TLD1, ALK2, PAC11, MRPL37, TDA3, SLM4, VPS54, APS1, YRF1-6, VPS35, ISC1, ECM1,
ARG3, EHT1, MAS1, SRO77, SRL3, SPO74, BTN2, RPS24B, PHO91, LAP3, NDJ1, DSE3, PRM4, SAC1, KAR2, ALD5, YDC1, VPS25, SNT1, FUN12, RSC30, GRE3, PYC1, MPH1, ARG7,
TMA20, YIP3, RRP43, SKN1, TEC1, UFO1, IGD1, YRF1-4, GNA1, IES5, MCD1, ITR1, NTA1, PUP2, PLB3, TIR3, CDC21, SND1, ADP1, EFT1, PUT4, MRP10, NDE2, RSN1, HSH49,
SMF3, SNF4, QCR6, PHO3, MSR1, CIS3, ASP3-1, APL4, UBX6, NAM9, NPL6, RPS2, LCB5, BUD27, DFR1, SMC6, TDH1, FAF1, NDL1, MSS4, HXT6, SRF1, CDS1, DMA1, SFC1,
MF(ALPHA)1, MRPL31, MIG2, ECM13, MGR1, STP4, URA5, IES6, PRP38, CSR1, SEY1, LSB6, HIS6, SLM5, RPL23B, RNR4, IPP1, SSF2, PBA1, PWP2, SMT3, SMP3, GDS1, ORM2, MCK1,
AIM33, LUC7, GIS4, RCK2, RMI1, NIS1, YRF1-5, KCS1, EPL1, ADH7, HXT3, GAS3, SPR28, ARE2, SVS1, CRG1, OM14, APP1, SGS1, DFG10, RPL11A, MBA1, PDR12, VAM6, EMC4,
YTA12, MRPL39, VPS36, STP2, BNR1, PUT1, POX1, GLO2, RAX2, SPG4, CLN2, AQR1, URA8, PRB1, BEM4, ISU1, RPL37B, HXK2, CIT1, LPP1, UBP10, HES1, FLO11, AQY2, MTH1,
OCA5, RNR3, CAR1, SEC23, RAD5, MON1, DAL7, RGT1, HAP1, TAD1, OPI1, NCE102, FUI1, CIT2, YOR1, TMA108, SGO1, HTA1, SNF2, ECM29, ECM12, DBP8, PHM6, RSE1, CLN1,
ODC1, CCW12, NRG1, MET13, OPY1, MRK1, SEC24, PRM7, MCD4, HTD2, KIN1, SCW4, LSM12, RPS6A, MPP10, RPN3, CDC31, SIL1, GBP2, SAM4, RKI1, CLC1, UGO1, BNA2, BET5,
RPL30, TUB4, CLB4, PDI1, GPP2, INH1, HXT11, SPC25, RPL24B, USV1, FTR1, ERR3, SSA2, MGA1, PXR1, SPT8, FRT2, STF2, EMC6, IMG2, STE2, GIT1, PGS1, ARE1, STB3,
GRX7, RCF2, OAC1, RPL31B, SSN3, GPD2, FAR8, AOS1, DYN2, ADY2, JHD2, SWE1, POP1, CTT1, RPT4, PHO84, SPO13, ABZ1, GAL3, PHB2, RNP1, MER1, RAS2, EMP47, YME2,
PRY3, CYS4, UTR2, DSE1, DIF1, RPS26B, RPM2, RER1, REG2, PUP3, GIS1, XBP1, VMR1, GSY2, RPL2B, RPL18A, SAM3, SUL1, EAR1, PTP3, AAD3, HSP33, RAD16, CDC26, LSB1,
PEP4, FLX1, RPL33B, RSM10, NUT2, YPT6, BCY1, FIG2, RPS7A, EPT1, HXT5, RPN6, RPS15, COY1, OXR1, THI3, THI21, ERG3, ARG82, RPS4A, UGA2, ASH1, MGA2, ISF1, GRX6,
CYC1, NIP7, RPT6, YDJ1, RIM8, PHO89, SSE2, POP6, RFA3, SNO4, FAR11, MET6, PUN1, SOH1, COA6, AAH1, SPO73, TRK2, MTD1, LOT5, GSP2, UFD2, ADR1, HSP10, VPH1,
RTK1, MRPS5, PHO12, YRF1-2, PAN3, SLC1, IPT1, ATG40, CCH1, MRPL27, SAL1, PUG1, TIP1, RCK1, MHP1, ATR1, BMT6, TRE1, RGS2, ENV9, TY1A-NL2, RIT1, RPS4B, DPP1, YAP1801,
BIK1, DBF2, RPL22A, BGL2, ECM22, YRB30, PRE7, SIC1, MDM38, GPX2, SCJ1, NAT1, MGM1, MSD1, GPT2, ASN1, KSP1, HXT2, ECM23, UBI4, RFA2, ULP2, RPL26B, ATG5, AAD4,
GIN4, RPL43A, YTA7, IRC13, OPI3, PIK1, BSC1, TIM8, SDS23, DAL82, TDH2, MNL1, DSE2, CSR2, PCS60, PAR32, ARF2, LSO2, RPN9, TGL4, STE4, GUT1, REX3, ATO3, TAT1,
MSN4, PRM5, MRPL20, CTR1, PET9, ALG5, RPP2A, POP8, AGA1, DPH5, DML1, MAL31, SYC1, GUT2, CRN1, SCC2, XPT1, PAH1, HSL7, RPL19B, URA10, YRF1-7, GEM1, PIR3, MRP1,
TRM112, CWP2, BNA5, ADH3, HAA1, SFG1, YHP1, TGL3, CPR1, AFR1, OLE1, AMN1, FPR1, IDS2, SNA2, HEM13, DBP5, ZPS1, CDC60, AHA1, DTR1, VMA13, PAU3, SPP2, MMR1,
ATF2, ARG4, PDR1, YKT6, RPS8A, LCL3, MIX14, LEU4, RIC1, SUI2, NBA1, PUB1, YCK2, LYS21, SSB2, GIC2, KIC1, TFS1, NCA3, YJU3, HRP1, MET5, GAL11, DSF2, PCL5,
LSM7, UAF30, RPL16A, MLH2, FCY22, FMP40, SET5, YME1, SAC6, MIC19, BCK1, VTC3, ATP18, PDR5, IME1, INO2, CYC8, MRP4, HHO1, HAT2, KSS1, LCL1, RPL42B, ACE2, ARG1,
GAT2, RPL4B, RET2, GYP7, MDH2, ANP1, BIO5, NET1, CPR2, GSH1, ZRG8, QDR1, HOG1, RBL2, RPS6B, SHR5, SSZ1, NMA2, GPD1, PDR15, JLP1, SPO12, HIS4, ADO1, POG1,
RPS3, UGA1, MIR1, CKS1, RRP14, YHB1, RBA50, MDH1, UBA1, GLG2, LPX1, SSU1, KAP95, RPN11, RPS17A, DIP2, SYG1, NSP1, TPI1, PIH1, TOM1, ATG41, CDC48, EOS1, ERG1,
RPL20A, PRD1, ATP14, RPS22B, HCM1, ECM16, AFG1, INM1, GND1, STL1, FYV8, BIO2, RRT15, SEC21, LSM5, FAB1, SET2, VHT1, YHM2, ECM5, PIM1, HNT1, RTA1, TIM17, SMA1,
DPS1, PCT1, VPS30, GYP6, MSC6, ALD6, DGA1, SUR1, VPS34, RSF1, PPH21, PDR11, PIN4, SCL1, ZIP1, SPG5, BFR2, REC8, FES1, INO4, CMC4, DOA1, ALD4, SAP4, MIC12,
MCH4, SLA1, GPA2, EFB1, REB1, SQS1, ACH1, GSC2, PET112, RSM19, HSP60, HXT8, FZO1, ATP2, VPS75, ECM38, CPT1, HYP2, VPS45, STT4, RPL17A, CUP1-1, MAM1, DLT1, HXK1,
SOK2, SUR2, PSA1, ASA1, PGA2, SPA2, ICT1, CDC4, CTM1, NTH1, ASK10, PPN1, LEU9, PMP2, TY1B-LR1, ANB1, UBX2, PEX10, PPT1, GTT3, MTQ2, HSP82, ALD2, GAL2, PNP1,
CCC2, BAP2, RSB1, ITR2, COX7, BDF1, GAS1, COX17, CCW22, TMA10, HIR3, HOC1, GPB1, CLN3, CHS7, FRS2, ASP3-3, EGD1, STI1, PTC5, HTA2, RAD14, YAP6, ENA1, PAU4,
SEC8, RNR1, MPC3, AVT5, CRC1, TOD6, DNA2, NPA3, BUD9, ALG1, STE12, AMS1, ADD66, NAG1, ERG6, RPL31A, COG4, RPL2A, PRM8, GPI17, RTS3, VPS41, STR3, FBP1, CUP1-2,
GSY1, APS2, TPO4, CBF2, BDS1, MRPS18, PLC1, MEK1, RGC1, ELO1, MAM3, YEF1, ABP140, ELP4, LHS1, UPC2, NRT1, GCR1, SCO1, DFG5, CIN1, RIM11, DAN1, SNF11, PDE1,
MSH5, VMA6, ERG11, MSK1, TAF12, VPS27, DIT1, SAC7, HSP12, CUS1, YAP1, RTC3, APC1, MIG1, PDR3, BCD1, SET4, LAP2, MEP1, GCN4, TOM6, MSS1, GYP8, UBP7, PMA2,
ILV5, AAC3, SRC1, BFR1, RPL15B, PAU20, PCL9, GTR2, USB1, PAU1, YPS3, NIT3, AIM32, TOP2, ROX1, TOA1, MOT1, CCT6, THO1, KRE5, OYE2, SSD1, YCK1, TPO1, MSB2,
PMR1, SUC2, QDR2, CAR2, NUP170, RPB4, CAM1, COQ1, HIR2, SPT21, GGA1, TOM70, EXG1, SBH2, YML6, ALD3, ADE3, SEC61, MSP1, MPC2, OM45, HEM12, HUG1, PSP2, RPS23B,
HIS1, THI72, FRM2, VHR1, INO1, RCL1, IDH1, IZH4, SIM1, PAC1, SSA1, AQY1, KNH1, ATG11, APC2, REC104, HEM2, OSH7, HOR7, KTR6, NTE1, DMA2, IDH2, HAP4, INP2,
BUD31, RTG3, ACC1, SEC27, BET4, HMS1, TSA1, UPS2, DAK1, NOP13, GTR1, MCM1, PRI1, ARA2, MAK32, BRE2, RAD54, SED1, NRK1, NOC4, PAB1, IES4, ZPR1, TOS2, ACA1,
MAK31, RXT3, MDL1, COQ8, GAC1, SUL2, AHC1, STB2, PTA1, HXT12, ALG14, DLD3, PDR16, RPL4A, YOX1, SOD1, SIT4, DIG1, SLH1, MRPL6, GEP3, PFD1, TOM71, YOP1, HTZ1,
GAT1, WTM1, TYE7, TGL5, AIF1, MLH3, AXL1, SWI5, RAD2, SHC1, MOT3, CHS2, YEF3, OYE3, CLB2, MNN4, FRE1, GSH2, GET2, RAD51, SAM35, AHP1, FAS1, ENA5, IME2,
RPS5, STV1, MAL33, SKS1, MRPL50, VHS1, TRM12, SNF6, PBI2, MSA1, RPS1A, ICP55, DAP1, ASF1, PMP1, VHR2, ARP6, VMA21, ADE12, FZF1, FKS3, BAT2, RSM27, UBR2, RIM4,
DUS3, HOS2, HMS2, HXT1, RDR1, MPE1, RPL12A, FAT1, IXR1, UME6, FOL1, RPL36B, MCH5, GID8, SEC20, NOP10, FRE5, RKM3, RPL3, RIB3, ADI1, GRE1, APE3, SIZ1, GNP1,
FHL1, PGK1, CLB1, RRT6, FMC1, AFG3, REF2, SUT1, ARR2, CWP1, SSM4, PTK2, PDC6, MNN1, FLC2, DAD1, FUS2, PCP1, DAN4, ECT1, FLC1, HST3, RRD1, IML1, LDH1,
TDH3, SCT1, YEH1, KEL2, ALY2, APE1, RMR1, FMO1, NAM2, AVT4, BET3, NCE103, GLN1, PSD1, EGT2, RPL7A, SPL2, PUS6, MEC1, SIP3, MDJ1, HSP42, DIN7, IZH3, NOT5,
ICY1, JEN1, SOV1, YGP1, ISR1, RPL21A, TCD2, SEC39, CSI2, PHO86, ASP3-4, MET2, ERO1, LSC1, CHS5, PTP2, MOD5, MOT2, HIS3, HXT4, CDC20, RAS1, EMP46, SNA3, GTO1
